Disease: thyroid cancer
Species: Xenopus tropicalis
Database: Alliance of Genome Resources disease annotations
Description: An endocrine gland cancer located in the thyroid gland located in the neck below the thyroid cartilage.
Identifier: DOID:1781
Synonyms: cancer of the thyroid; cancer of thyroid; malignant neoplasm of thyroid gland; malignant tumour of thyroid gland; thyroid cancers; thyroid gland cancer
Parent terms: is a endocrine gland cancer; is a Thyroid Neoplasms
Child terms with annotated genes: thyroid gland carcinoma (48)
Evidence codes: IEA electronic annotation

Associated genes (2):
- cdh16 (cadherin 16): marker via orthology, IEA based on CDH16 (Hsa)
- mapk1 (mitogen-activated protein kinase 1): marker via orthology, IEA based on MAPK1 (Hsa)

Further genes annotated to more specific terms (48):
atm, atp6v0c, braf, brd4, camk2n1, camk2n2, cat, cat.2, cat.3, cbx7, ccnd1, cd34, cd93, cdh1, cdh3, cdh5, ctnnb1, flt4, foxe1, foxe3, hras, kdr, kdrl, kmt2d, lef1,
LOC116412125, minpp1, myc, mycbp2, ndufa13, nkx2-1, nras, prkar1a, prlr, pten, ptprb, rap1gap, ret, robo4, rrs1, runx3, rxrg, srgap1, thrb, timm44, tp53, wdr3, xrcc1
